microRNA set: PRIM1
Species: Homo sapiens
Database: miEAA, miRTarBase mature

microRNAs (106):
- hsa-let-7b-5p
- hsa-miR-106a-5p
- hsa-miR-106b-5p
- hsa-miR-122b-3p
- hsa-miR-1234-3p
- hsa-miR-125a-3p
- hsa-miR-130b-5p
- hsa-miR-150-5p
- hsa-miR-15a-5p
- hsa-miR-16-5p
- hsa-miR-17-5p
- hsa-miR-1827
- hsa-miR-186-3p
- hsa-miR-192-5p
- hsa-miR-193b-3p
- hsa-miR-197-3p
- hsa-miR-20a-5p
- hsa-miR-20b-5p
- hsa-miR-21-3p
- hsa-miR-2114-3p
- hsa-miR-215-5p
- hsa-miR-221-5p
- hsa-miR-24-3p
- hsa-miR-302a-3p
- hsa-miR-302b-3p
- hsa-miR-302c-3p
- hsa-miR-302d-3p
- hsa-miR-302e
- hsa-miR-30a-5p
- hsa-miR-3130-5p
- hsa-miR-3157-5p
- hsa-miR-3165
- hsa-miR-3184-3p
- hsa-miR-34a-5p
- hsa-miR-3614-5p
- hsa-miR-3622b-5p
- hsa-miR-363-5p
- hsa-miR-372-3p
- hsa-miR-373-3p
- hsa-miR-3929
- hsa-miR-3934-5p
- hsa-miR-4252
- hsa-miR-4269
- hsa-miR-4325
- hsa-miR-4422
- hsa-miR-4433a-3p
- hsa-miR-4438
- hsa-miR-4455
- hsa-miR-4474-5p
- hsa-miR-4478
- hsa-miR-4482-5p
- hsa-miR-4649-3p
- hsa-miR-4668-5p
- hsa-miR-4683
- hsa-miR-4722-5p
- hsa-miR-4731-5p
- hsa-miR-4753-3p
- hsa-miR-4755-3p
- hsa-miR-4768-3p
- hsa-miR-4786-5p
- hsa-miR-4793-3p
- hsa-miR-4793-5p
- hsa-miR-485-5p
- hsa-miR-5003-5p
- hsa-miR-500b-3p
- hsa-miR-5089-5p
- hsa-miR-512-3p
- hsa-miR-5197-5p
- hsa-miR-519d-3p
- hsa-miR-520a-3p
- hsa-miR-520b-3p
- hsa-miR-520c-3p
- hsa-miR-520d-3p
- hsa-miR-520e-3p
- hsa-miR-520g-3p
- hsa-miR-520h
- hsa-miR-526b-3p
- hsa-miR-548e-5p
- hsa-miR-5582-5p
- hsa-miR-5589-5p
- hsa-miR-606
- hsa-miR-619-5p
- hsa-miR-6502-3p
- hsa-miR-6506-5p
- hsa-miR-665
- hsa-miR-6715b-5p
- hsa-miR-6745
- hsa-miR-6747-3p
- hsa-miR-6778-3p
- hsa-miR-6790-3p
- hsa-miR-6807-5p
- hsa-miR-6808-5p
- hsa-miR-6821-3p
- hsa-miR-6823-3p
- hsa-miR-6884-5p
- hsa-miR-6888-5p
- hsa-miR-6893-5p
- hsa-miR-7107-5p
- hsa-miR-7151-3p
- hsa-miR-7160-5p
- hsa-miR-764
- hsa-miR-8073
- hsa-miR-8086
- hsa-miR-888-3p
- hsa-miR-93-5p
- hsa-miR-940
